Phenotype: Chronic sensorineural polyneuropathy
Species: Homo sapiens
Database: Human Phenotype Ontology gene annotations
Identifier: HP:0001301
Parent terms: is a Peripheral neuropathy

Genes with this phenotype in their diseases (1):
- ARSI (arylsulfatase family member I): Autosomal recessive spastic paraplegia type 66 (ORPHA:401815, frequent)
